Set: HP_ABORTED_SUDDEN_CARDIAC_DEATH
Species: Homo sapiens
Database: MSigDB 2026.2.Hs, Human Phenotype Ontology
Description: Aborted sudden cardiac death. Cardiac arrest that would have led to rapid and unexpected death had an intervention not taken place to prevent it. [https://orcid.org/0000-0001-5835-5515, PMID:25187745]
Exact source: HP:0031628

Members (5):
- CACNA1C (calcium voltage-gated channel subunit alpha1 C)
- NRAP (nebulin related anchoring protein)
- PGM1 (phosphoglucomutase 1)
- PRKAG2 (protein kinase AMP-activated non-catalytic subunit gamma 2)
- RYR2 (ryanodine receptor 2)
